Organism: Homo sapiens
Source: miEAA, GO Annotations indirect mature

microRNAs (27):
hsa-miR-671-5p, hsa-miR-6895-3p, hsa-miR-17-5p, hsa-miR-1296-5p, hsa-let-7b-5p, hsa-miR-4786-5p, hsa-miR-331-3p, hsa-miR-3681-3p, hsa-miR-296-3p, hsa-miR-6818-3p, hsa-miR-593-3p, hsa-miR-1180-3p, hsa-miR-6760-3p, hsa-miR-128-3p, hsa-miR-346, hsa-miR-1229-3p, hsa-miR-6728-3p, hsa-miR-6831-3p, hsa-miR-34a-5p, hsa-miR-20a-3p, hsa-miR-149-5p, hsa-miR-216a-3p, hsa-miR-193b-3p, hsa-miR-92b-5p, hsa-miR-378a-5p,
hsa-miR-4524a-3p, hsa-miR-760

microRNA set: glucose-6-phosphate isomerase activity (GO:0004347)
